# Telocyte, Intestine, Invasive adenocarcinoma

Organism: Mus musculus
Source: CellMarker 2.0
Tissue: Intestine
Condition: Invasive adenocarcinoma

Marker genes (1):
- Pdgfra (platelet derived growth factor receptor, alpha polypeptide): experiment (PMID 34496236)

Papers: Tumor-initiating stem cell shapes its microenvironment into an immunosuppressive barrier and pro-tumorigenic niche. Cell reports 2021 (PMID 34496236)
